Set: organ of corti degeneration
Species: Mus musculus (genes given as human orthologs)
Database: Harmonizome dataset MPO Gene-Phenotype Associations
Description: a retrogressive impairment of function or destruction of all or part the highly specialized epithelium in the floor of the ductus cochlearis (Mammalian Phenotype Ontology, MP_0000043)
Link: http://www.informatics.jax.org/searches/Phat.cgi?id=MP:0000043
Set type: phenotype
Association: gene-phenotype associations from phenotyping studies of knockout mice
Measurement: association by various assays depending on phenotype

Genes (45):
- CLRN1 (clarin 1)
- RDX (radixin)
- TUB (TUB bipartite transcription factor)
- CLIC5 (CLIC family member 5)
- KCNJ10 (potassium inwardly rectifying channel subfamily J member 10)
- LOC102723475 (potassium voltage-gated channel subfamily E regulatory subunit 1B)
- NGFR (nerve growth factor receptor)
- TMC1 (transmembrane channel like 1)
- IDUA (alpha-L-iduronidase)
- APOE (apolipoprotein E)
- AP3D1 (adaptor related protein complex 3 subunit delta 1)
- SLC26A4 (solute carrier family 26 member 4)
- KCNQ1 (potassium voltage-gated channel subfamily Q member 1)
- SLC4A7 (solute carrier family 4 member 7)
- ELMOD1 (ELMO domain containing 1)
- GJB6 (gap junction protein beta 6)
- EDNRB (endothelin receptor type B)
- S1PR2 (sphingosine-1-phosphate receptor 2)
- GFI1 (growth factor independent 1 transcriptional repressor)
- SLC12A7 (solute carrier family 12 member 7)
- TMPRSS3 (transmembrane serine protease 3)
- ATP2B2 (ATPase plasma membrane Ca2+ transporting 2)
- THRB (thyroid hormone receptor beta)
- MPV17 (mitochondrial inner membrane protein MPV17)
- COL11A1 (collagen type XI alpha 1 chain)
- POU4F3 (POU class 4 homeobox 3)
- SYNJ2 (synaptojanin 2)
- MYO6 (myosin VI)
- GRXCR1 (glutaredoxin and cysteine rich domain containing 1)
- KIT (KIT proto-oncogene, receptor tyrosine kinase)
- PCDH15 (protocadherin related 15)
- ADGRV1 (adhesion G protein-coupled receptor V1)
- ESPN (espin)
- GATA3 (GATA binding protein 3)
- PTPRQ (protein tyrosine phosphatase receptor type Q)
- SOD1 (superoxide dismutase 1)
- PHEX (phosphate regulating endopeptidase X-linked)
- LHFPL5 (LHFPL tetraspan subfamily member 5)
- CDH23 (cadherin related 23)
- SLC12A6 (solute carrier family 12 member 6)
- SLC26A5 (solute carrier family 26 member 5)
- ATP8B1 (ATPase phospholipid transporting 8B1)
- NAGLU (N-acetyl-alpha-glucosaminidase)
- LRTOMT (leucine rich transmembrane and O-methyltransferase domain containing)
- USH1C (USH1 protein network component harmonin)
